myoblast fusion involved in skeletal muscle regeneration
Danio rerio, ZFIN single-gene phenotypes, by affected structure or process

A process in which non-proliferating myoblasts, after migrating to the site of injury, fuse into existing damaged fibers or fuse to myotubes to form new fibers, as part of the process of skeletal muscle regeneration. A myoblast is a mononucleate cell type that, by fusion with other myoblasts, gives rise to the myotubes that eventually develop into skeletal muscle fibers.

Identifier: GO:0014905
Parent terms: is a myoblast fusion; part of myotube differentiation involved in skeletal muscle regeneration
Aspect: biological process

Genes whose perturbation gives this phenotype (1):
- pgam2 (phosphoglycerate mutase 2 (muscle)): (disrupted) WT + MO1-pgam2 + MO4-tp53 ZDB-PUB-131203-23
